# Hereditary Macular Coloboma

Organism: Rattus norvegicus
Source: Rat Genome Database disease ontology annotations
Evidence codes: ISO sequence orthology

Genes annotated directly (1):
- Nmnat1 (nicotinamide nucleotide adenylyltransferase 1): ISO from CTD PMID:22842230

Identifier: DOID:9004910
Synonyms: agenesis of macula; coloboma of macula; macular coloboma
Parent terms: is a coloboma
